Organism: Sus scrofa
Source: Gene Ontology annotations
Aspect: biological process
Evidence codes: IEA electronic annotation

Genes annotated directly (1):
- KCNE1 (potassium voltage-gated channel subfamily E regulatory subunit 1): involved in, IEA

GO term: vestibular nucleus development
The process whose specific outcome is the progression of the vestibular nucleus over time, from its formation to the mature structure.
Identifier: GO:0021750
Parent terms: is a neural nucleus development; part of pons development; part of medulla oblongata development
